mevalonate transmembrane transporter activity
Homo sapiens, Gene Ontology annotations

Enables the transfer of mevalonate from one side of a membrane to the other. Mevalonate is the anion of mevalonic acid; its (R)-enantiomer is a strategic intermediate derived from hydroxymethylglutaryl-CoA in the biosynthesis of polyprenyl compounds.

Identifier: GO:0015130
Parent terms: is a monocarboxylic acid transmembrane transporter activity
Aspect: molecular function
Evidence codes: TAS traceable author statement

Genes annotated directly (1):
- SLC16A1 (solute carrier family 16 member 1): enables, TAS PMID:1429658
